insulin secretion
Canis lupus familiaris, Gene Ontology annotations

The regulated release of proinsulin from secretory granules accompanied by cleavage of proinsulin to form mature insulin. In vertebrates, insulin is secreted from B granules in the B cells of the vertebrate pancreas and from insulin-producing cells in insects.

Identifier: GO:0030073
Parent terms: is a protein secretion; is a peptide hormone secretion
Child terms with annotated genes: insulin secretion involved in cellular response to glucose stimulus (5)
Aspect: biological process
Evidence codes: IBA biological aspect of ancestor; IEA electronic annotation

Genes annotated directly (2):
- MAFA (MAF bZIP transcription factor A): involved in, IBA; IEA
- SLC30A8 (solute carrier family 30 member 8): involved in, IBA; IEA

Genes annotated directly: involved in, IEA (5):
CPLX3 HNF1A HNF1B PTPRN RAB3A

Further genes annotated to more specific terms (4):
- A0A8I3NNM4
- A0A8I3NW76
- PRKACA (protein kinase cAMP-activated catalytic subunit alpha)
- RAB11FIP2 (RAB11 family interacting protein 2)
